Cell type: Stromal cell, Brain, Undefined
Species: Homo sapiens
Database: CellMarker 2.0
Cell Ontology: CL:0000499
Papers: A membrane protein display platform for receptor interactome discovery. Proceedings of the National Academy of Sciences of the United States of America 2021 (PMID 34531301)
Tissue: Brain
Condition: Undefined

Marker genes (1):
- CD248 (CD248 molecule): reported as TEM1; experiment (PMID 34531301)
